Transcription factor: ZNF281 (zinc finger protein 281)
Species: Homo sapiens
Database: ChEA3 tissue library, breast
Content: genes co-expressed with the factor in samples of this tissue

Co-expressed genes (300):
RBM27, PPP4R2, CUL5, SPRTN, CHUK, WAPL, EXOC8, TRMT10C, GPBP1, ZBTB6, RANBP6, C3orf38, SMAD5, DHX29, TGS1, ZNF644, FKTN, CDC73, FBXO28, AGGF1, YTHDF3, GTF3C4, ARMC1, KPNA3, ZNF654,
NOC3L, HEATR1, OSBPL11, CSNK1G3, BLTP3B, BLZF1, ETF1, MIER3, RLF, SOCS4, G3BP1, LRIF1, APC, CAMSAP2, DHX36, AP3B1, BCLAF1, FXR1, TNPO1, DDX21, URB2, TMF1, TOPORS, CUL2, SLC25A32,
SMIM15, CCNT1, TADA1, FBXO30, LARP4, KPNA1, TRMT1L, NAA50, UTP15, NUP58, FANCM, OTUD6B, ASCC3, CEBPZ, ZNF35, RNGTT, USP38, DNAJC13, EFR3A, ZMYM1, RMP64, MAK16, AHCTF1, HOMER1, PARG,
FASTKD2, WDR47, ACAP2, PRPF40A, DDX20, FNIP1, SRFBP1, VTA1, IBTK, MTREX, ATR, OBI1, LTN1, SMARCAD1, CHORDC1, TOPBP1, TMED7, DHX9, TIPRL, COPS2, STAM, DDX3X, DCUN1D1, PPAT, NAA15,
MFAP3, LRRC40, SCAMP1, KPNA4, KIF5B, CEP350, MIOS, CHD1, ZUP1, ACBD3, EDEM3, PSMD5, TBC1D23, SET, SEC24A, STXBP5, WASHC4, SMARCA5, VCPIP1, HMMR, ZNF286A, KDM6A, BAZ1A, RC3H2, FAF2,
ZNF770, ZBTB11, MATR3, RBM12, DNAJA1, ARL5B, MTDH, TIPARP, THUMPD3, TBK1, GNAI3, DNAJB14, PANK3, KDM5B, SMC2, ZNF148, RP11-27I1.4, TMEM184C, TCP1, DESI2, GAPVD1, DYNC1LI1, ABHD17B, UHMK1, U2SURP,
DIS3, SNX4, CAPZA1, GFM1, ABCE1, EPRS1, GEMIN5, TASOR, MTMR6, TRAPPC13, PRRC1, PPP1R15B, POGK, KLHL20, ITCH, XPO4, UTP23, ATP13A3, NIPA2, SPIN1, PTBP3, ERCC6L2, ZNF510, CLINT1, CAND1,
CARNMT1, ICE1, MAP3K2, SIRT1, TXLNG, SCYL2, NUP133, UBE3A, DCAF13, XRN2, PALB2, CHML, NCBP1, ZNF845, ZBTB33, NUP54, KLHL11, IDE, NAA25, LRRC58, RARS1, RBAK, SNX14, UBXN2B, YME1L1,
ELP1, AZIN1, PPP2CA, AQR, BAG5, SETX, TFAM, TAF2, C5orf24, PDS5A, WRN, PRKCI, TRMT10A, ZBTB41, FCHO2, CUL3, FASTKD3, CDC23, PIK3R4, CACYBP, SPTY2D1, N4BP2, ZCCHC10, ZBTB1, GFM2,
DNAJC25, PPP2R5E, DHX15, AASDHPPT, LYPLA1, MAP3K7, ZNF597, NLN, FUBP1, TRMT5, NUCKS1, USPL1, ZBTB24, SENP1, ATP6V1C1, HAPSTR1, ERCC8, MYO1B, SUZ12, G2E3, SYNCRIP, SDE2, HSP90AA1, TRAPPC8, EIF3E,
EIF2S1, PLAA, CKAP2, GRPEL2, SHLD2, GTPBP4, RB1, MTMR9, OTULIN, ACTR3, FHIP2A, RP11-10L12.2, CDC40, TFB2M, ASNSD1, VIRMA, WDR26, RBM12B, USP12, AFF4, RNF14, RFC1, KIF20B, ARL6IP1, PIAS1,
DBR1, NFXL1, UBQLN1, ADSS2, CMTR2, WARS2, ARL5A, SKIC3, FAS, SBNO1, DCUN1D4, RANBP2, SUPT16H, PGM2, ZNF12, FBXO45, RRN3, PHTF2, PKN2, FBXW11, ODR4, RIC1, SLC25A46, TPR, USP9X
